Organism: Homo sapiens
Source: Harmonizome dataset Sanger Dependency Map Cancer Cell Line Proteomics
Set type: cell line
Association: gene-cell line associations by differential expression of genes across cell lines
Measurement: protein expression by mass spectrometry

Higher abundance (98):
- ABHD10 (abhydrolase domain containing 10, depalmitoylase)
- ACAD9 (acyl-CoA dehydrogenase family member 9)
- ACSF2 (acyl-CoA synthetase family member 2)
- AGPAT5 (1-acylglycerol-3-phosphate O-acyltransferase 5)
- APLP2 (amyloid beta precursor like protein 2)
- APOB (apolipoprotein B)
- ARF5 (ARF GTPase 5)
- ARL6IP1 (ARL6 interacting reticulophagy regulator 1)
- C12orf43 (chromosome 12 open reading frame 43)
- CARS2 (cysteinyl-tRNA synthetase 2, mitochondrial)
- CLTC (clathrin heavy chain)
- CMTM4 (CKLF like MARVEL transmembrane domain containing 4)
- CSNK2A2 (casein kinase 2 alpha 2)
- CYP51A1 (cytochrome P450 family 51 subfamily A member 1)
- DDX18 (DEAD-box helicase 18)
- DERL1 (derlin 1)
- DHODH (dihydroorotate dehydrogenase (quinone))
- DHRS7 (dehydrogenase/reductase 7)
- DNAJC10 (DnaJ heat shock protein family (Hsp40) member C10)
- DYSF (dysferlin)
- FAF2 (Fas associated factor family member 2)
- FAM120A (family with sequence similarity 120 member A)
- GHITM (growth hormone inducible transmembrane protein)
- GOLPH3 (golgi phosphoprotein 3)
- GUF1 (GTP binding elongation factor GUF1)
- HACD3 (3-hydroxyacyl-CoA dehydratase 3)
- HEATR1 (HEAT repeat containing 1)
- HLA-B (major histocompatibility complex, class I, B)
- HLA-G (major histocompatibility complex, class I, G)
- HMGA1 (high mobility group AT-hook 1)
- IARS2 (isoleucyl-tRNA synthetase 2, mitochondrial)
- L2HGDH (L-2-hydroxyglutarate dehydrogenase)
- LIPA (lipase A, lysosomal acid type)
- LOC105373020 (uncharacterized LOC105373020)
- LRPPRC (leucine rich pentatricopeptide repeat containing)
- MAP1A (microtubule associated protein 1A)
- MAVS (mitochondrial antiviral signaling protein)
- MTCH2 (mitochondrial carrier 2)
- NAT10 (N-acetyltransferase 10)
- NPEPPS (aminopeptidase puromycin sensitive)
- NUP205 (nucleoporin 205)
- OSBPL8 (oxysterol binding protein like 8)
- PDP1 (pyruvate dehydrogenase phosphatase catalytic subunit 1)
- PODXL (podocalyxin like)
- PPP1CC (protein phosphatase 1 catalytic subunit gamma)
- PRDX3 (peroxiredoxin 3)
- PRKDC (protein kinase, DNA-activated, catalytic subunit)
- PTCD1 (pentatricopeptide repeat domain 1)
- PTPMT1 (protein tyrosine phosphatase mitochondrial 1)
- RAB11B (RAB11B, member RAS oncogene family)
- RAB2A (RAB2A, member RAS oncogene family)
- RBMS2 (RNA binding motif single stranded interacting protein 2)
- RMDN1 (regulator of microtubule dynamics 1)
- RNF149 (ring finger protein 149)
- RNMT (RNA guanine-7 methyltransferase)
- RPL13A (ribosomal protein L13a)
- RPL15 (ribosomal protein L15)
- RPL18A (ribosomal protein L18a)
- RPL27 (ribosomal protein L27)
- RPL3 (ribosomal protein L3)
- RPL35A (ribosomal protein L35a)
- RPL4 (ribosomal protein L4)
- RPL6 (ribosomal protein L6)
- RPL7 (ribosomal protein L7)
- RPS11 (ribosomal protein S11)
- RPS13 (ribosomal protein S13)
- RPS15A (ribosomal protein S15a)
- RPS9 (ribosomal protein S9)
- SAMM50 (SAMM50 sorting and assembly machinery component)
- SAR1A (secretion associated Ras related GTPase 1A)
- SCCPDH (saccharopine dehydrogenase (putative))
- SEC11A (SEC11 homolog A, signal peptidase complex subunit)
- SLC25A24 (solute carrier family 25 member 24)
- SLC25A5 (solute carrier family 25 member 5)
- SLC38A2 (solute carrier family 38 member 2)
- SPCS3 (signal peptidase complex subunit 3)
- SPINT2 (serine peptidase inhibitor, Kunitz type 2)
- SPTLC1 (serine palmitoyltransferase long chain base subunit 1)
- SPTLC2 (serine palmitoyltransferase long chain base subunit 2)
- SRD5A3 (steroid 5 alpha-reductase 3)
- STAG2 (STAG2 cohesin complex component)
- SVIP (small VCP interacting protein)
- TJP1 (tight junction protein 1)
- TM9SF3 (transmembrane 9 superfamily member 3)
- TMBIM6 (transmembrane BAX inhibitor motif containing 6)
- TMED2 (transmembrane p24 trafficking protein 2)
- TMEM245 (transmembrane protein 245)
- TMEM33 (transmembrane protein 33)
- TMEM59 (transmembrane protein 59)
- TMEM87A (transmembrane protein 87A)
- TOMM40 (translocase of outer mitochondrial membrane 40)
- TRAPPC12 (trafficking protein particle complex subunit 12)
- TRMT11 (tRNA methyltransferase 11)
- TUFM (Tu translation elongation factor, mitochondrial)
- UTP15 (UTP15 small subunit processome component)
- VPS13A (vacuolar protein sorting 13 homolog A)
- YARS2 (tyrosyl-tRNA synthetase 2)
- ZDHHC13 (zDHHC palmitoyltransferase 13)

Lower abundance (99):
- MCC (MCC regulator of Wnt signaling pathway)
- TTC22 (tetratricopeptide repeat domain 22)
- ORC6 (origin recognition complex subunit 6)
- RBM4B (RNA binding motif protein 4B)
- ACAA2 (acetyl-CoA acyltransferase 2)
- RNF103 (ring finger protein 103)
- COPD2
- IREB2 (iron responsive element binding protein 2)
- HESX1 (HESX homeobox 1)
- MYEF2 (myelin expression factor 2)
- RBFOX2 (RNA binding fox-1 homolog 2)
- RPUSD2 (RNA pseudouridine synthase domain containing 2)
- TRMT61B (tRNA methyltransferase 61B)
- SCML2 (Scm polycomb group protein like 2)
- GMPPA (GDP-mannose pyrophosphorylase A)
- CCDC126 (coiled-coil domain containing 126)
- TONSL (tonsoku like, DNA repair protein)
- CERCAM (cerebral endothelial cell adhesion molecule)
- PBDC1 (polysaccharide biosynthesis domain containing 1)
- MICALL1 (MICAL like 1)
- DONSON (DNA replication fork stabilization factor DONSON)
- COX19 (cytochrome c oxidase assembly factor COX19)
- RAI1 (retinoic acid induced 1)
- GTF2E1 (general transcription factor IIE subunit 1)
- ARMC6 (armadillo repeat containing 6)
- MVB12A (multivesicular body subunit 12A)
- MPI (mannose phosphate isomerase)
- DNAH8 (dynein axonemal heavy chain 8)
- DRG2 (developmentally regulated GTP binding protein 2)
- SIRT2 (sirtuin 2)
- PHGDH (phosphoglycerate dehydrogenase)
- SP3 (Sp3 transcription factor)
- RASSF5 (Ras association domain family member 5)
- AURKAIP1 (aurora kinase A interacting protein 1)
- ARFGAP3 (ARF GTPase activating protein 3)
- MYCBP (MYC binding protein)
- MAPRE2 (microtubule associated protein RP/EB family member 2)
- AKAP13 (A-kinase anchoring protein 13)
- LRCH4 (leucine rich repeats and calponin homology domain containing 4)
- TAOK3 (TAO kinase 3)
- MTHFS (methenyltetrahydrofolate synthetase)
- MORC4 (MORC family CW-type zinc finger 4)
- BAG2 (BAG cochaperone 2)
- PCDHGB7 (protocadherin gamma subfamily B, 7)
- KLF5 (KLF transcription factor 5)
- SMG9 (SMG9 nonsense mediated mRNA decay factor)
- SS18 (SS18 subunit of BAF chromatin remodeling complex)
- DIS3L2 (DIS3 like 3'-5' exoribonuclease 2)
- CHCHD1 (coiled-coil-helix-coiled-coil-helix domain containing 1)
- NDUFB2 (NADH:ubiquinone oxidoreductase subunit B2)
- FN3K (fructosamine 3 kinase)
- WDR91 (WD repeat domain 91)
- USP42 (ubiquitin specific peptidase 42)
- CDH2 (cadherin 2)
- GGT7 (gamma-glutamyltransferase 7)
- NDUFB7 (NADH:ubiquinone oxidoreductase subunit B7)
- ZNF428 (zinc finger protein 428)
- RBM45 (RNA binding motif protein 45)
- ECM1 (extracellular matrix protein 1)
- MARCKSL1 (MARCKS like 1)
- CNTRL (centriolin)
- TPPP (tubulin polymerization promoting protein)
- CAMSAP3 (calmodulin regulated spectrin associated protein family member 3)
- MTCL2 (microtubule crosslinking factor 2)
- SMARCA1 (SNF2 related chromatin remodeling ATPase 1)
- PFN2 (profilin 2)
- DPYSL2 (dihydropyrimidinase like 2)
- WASH6P (WASP family homolog 6, pseudogene)
- COMMD3 (COMM domain containing 3)
- DTNBP1 (dystrobrevin binding protein 1)
- PHYKPL (5-phosphohydroxy-L-lysine phospho-lyase)
- RABEP1 (rabaptin, RAB GTPase binding effector protein 1)
- PTPRG (protein tyrosine phosphatase receptor type G)
- NMNAT1 (nicotinamide nucleotide adenylyltransferase 1)
- DDI2 (DDI proteasomal shuttling factor 2)
- INTS12 (integrator complex subunit 12)
- MKRN2 (makorin ring finger protein 2)
- PCIF1 (phosphorylated CTD interacting factor 1)
- SF3A1 (splicing factor 3a subunit 1)
- ZNF644 (zinc finger protein 644)
- SMARCAD1 (SNF2 related chromatin remodeling ATPase with DExD box 1)
- PTPN12 (protein tyrosine phosphatase non-receptor type 12)
- GMPR2 (guanosine monophosphate reductase 2)
- STAT5B (signal transducer and activator of transcription 5B)
- TUB (TUB bipartite transcription factor)
- NMD3 (NMD3 ribosome export adaptor)
- LRP1 (LDL receptor related protein 1)
- QKI (QKI, KH domain containing RNA binding)
- SCPEP1 (serine carboxypeptidase 1)
- MTRF1L (mitochondrial translation release factor 1 like)
- MEA1 (male-enhanced antigen 1)
- WDR17 (WD repeat domain 17)
- ATP1B3 (ATPase Na+/K+ transporting subunit beta 3)
- GRAMD1A (GRAM domain containing 1A)
- SMG6 (SMG6 nonsense mediated mRNA decay factor)
- TTK (TTK protein kinase)
- ANKS1A (ankyrin repeat and sterile alpha motif domain containing 1A)
- RBM5 (RNA binding motif protein 5)
- NECAP2 (NECAP endocytosis associated 2)

Gene set: PANC-10-05
cell line derived from Pancreatic Carcinoma Tumour (Cell Model Passports, SIDM01135)
Link: https://cellmodelpassports.sanger.ac.uk/passports/SIDM01135
